GO term: adenine nucleotide transmembrane transporter activity
Species: Bos taurus
Database: Gene Ontology annotations
Description: Enables the transfer of adenine nucleotides (AMP, ADP, and ATP) from one side of a membrane to the other.
Identifier: GO:0000295
Parent terms: is a purine nucleotide transmembrane transporter activity
Child terms with annotated genes: ATP transmembrane transporter activity (11); ADP transmembrane transporter activity (10); 3'-phosphoadenosine 5'-phosphosulfate transmembrane transporter activity (1); NAD transmembrane transporter activity (1); AMP transmembrane transporter activity (1); cyclic-GMP-AMP transmembrane transporter activity (2)
Aspect: molecular function
Evidence codes: IEA electronic annotation; ISS sequence or structural similarity

Genes annotated directly (1):
- SLC25A24 (solute carrier family 25 member 24): enables, ISS; IEA

Further genes annotated to more specific terms (15):
SLC25A53, SLC25A6, LOC530689, SLC35B3, SLC17A9, SLC25A42, SLC25A5, ANKH, SLC25A31, SLC25A25, SLC25A4, SLC19A1, SLC25A41, SLC46A2, A0A3Q1ME66
